Factor: BAHCC1 (BAH domain and coiled-coil containing 1)
Species: Homo sapiens
Database: ChIP-Atlas target genes
Method: ChIP-seq peaks within 1 kb of the transcription start site, averaged over public experiments; at most 1,000 genes are listed

Genes ranked by mean peak score (1000):
HTR5A, CPNE4, GLRA1, SNAP25, CPLX2, XKR7, IQSEC3, CHGB, RAB37, GPR158, BSX, CCDC92B, EPHA10, BARHL1, NPAS4, LHFPL5, NPPB, MARCHF4, L1CAM, PTPRN, CHRNB2, SCAMP5, OGDHL, SRRM3, KCNH6,
CACNG3, CELSR3, SEZ6, CRH, RUNDC3A, MAPK8IP1, MAPK8IP2, SYNDIG1L, UNC13A, ANKRD34C, ANK1, PEX5L, SLC8A2, SYN1, AP3B2, RPH3A, SLC12A5, PDE1C, TPH2, COL5A3, PGBD5, GOLGA7B, KCNB1, MANEAL, BSN,
GPR6, INSM2, PRMT8, CHGA, TMEM181, SPTBN4, HPCA, SYP, CACNG2, SVOP, FAM163B, SYT5, GDAP1, OPRM1, CYB5R4, CPLX3, SEZ6L2, ASPHD1, HS3ST2, SMPD3, VGF, SPIRE2, HES3, PTPRN2, AMER3,
GDAP1L1, OLFM3, SLC39A3, GPR78, TMEM121B, GAD2, ACSL6, HRH3, KCNK3, KCNK12, SCRT1, CNGA3, STXBP5L, NSFL1C, TTC9B, SPATC1L, SRRM4, RXFP3, PLBD2, PDE4C, DISP2, SCG2, DISP3, RNF187, RTN2,
CPLX1, FAM53C, CDC25C, PCNA, MRPS31, CDCA7, MMP24, NSG2, PSD, FBXL15, TSEN54, CASKIN2, BICDL1, STX18, DCP1A, FAM133B, RPS3, ICE2, CHST8, COPS7B, TOP3B, CHRM4, ITGB3BP, EFCAB7, SEC14L5,
KAT6A, GPRIN1, TRDMT1, SCG3, ATP6V1B2, PLCH2, CLVS1, RPL17-C18orf32, RPL17, YIF1A, MRPS5, MTF2, EIF4A3, SCN3B, CSRNP2, PSMF1, HCN3, PEX3, ADAT2, RTTN, CNTNAP5, SRSF10, CDCA7L, SPTAN1, MED23,
HLTF, SMARCAL1, NXF1, NBPF1, LRRC24, CELF6, TAF15, USP30, POR, ZBTB17, MCU, MDM4, SST, PCSK2, SYNJ1, EIF2D, VDAC2, FLCN, SEC13, PREPL, CAMKMT, TSC1, TMEM222, GFI1B, MKLN1,
PCBP2, LSM8, ZNF219, SZRD1, CPPED1, SNRPB, UBE2S, TENT5C, ALDH9A1, TSEN15, DCAF10, CCDC88A, RNF130, DDX1, DPY19L4, MARCHF11, H2BC11, H2AC11, KCNH4, CRMP1, TAF4, MRTO4, EMC1, NUF2, SCRT2,
CLTC, NR1H3, ACP2, SRSF4, ZNF124, UBC, RPS12, RBSN, MTRFR, RPL29, GTF2A1, SEC31A, MARCHF7, EIF1, HADHB, HADHA, C1orf53, KMT2A, RPL5, SECISBP2, SDHAF2, CPSF7, ZNF770, KCNS2, C21orf91,
TTC4, GEMIN7, SUMF1, TEFM, TAF6, CNPY4, H1-4, PPIL1, ZFAND5, LUC7L, EFTUD2, DNAAF19, GTF2H2C_2, GTF2H2C, TMEM18, UQCC6, RMP64, C17orf75, PMPCB, THAP9, RUVBL1, MESD, EEFSEC, XKR4, KCNC1,
RPS23, ATP6AP1L, HEXIM2, SRSF6, GRIN1, POLR2J3, PAXIP1, MRPL21, LDHA, IGHMBP2, RPN2, MROH8, H4C12, POLR2M, PKIA, SAR1B, FUS, LAMTOR1, AP3S2, MRPL3, CALM1, NOLC1, MAT2A, C2orf42, PRUNE2,
ZMYM4, COPB1, TXNDC15, GTF3C3, FBXO38, DRG2, RPL23, ZNF22, HNRNPAB, GTF2B, DGAT2, SMG5, LRRC37A3, DYNC1LI2, NAA25, H3C2, ACSL3, SVBP, ERMAP, DNMT3A, TSPAN10, NPLOC4, HSP90AA1, EIF4H, DIABLO,
PRDX1, DTWD2, THOC3, USP14, JPT1, CTNNB1, SSRP1, DCTN1, SOD2, LSM6, OPA1, ZNF346, RNF6, FAM110A, ZER1, FMNL3, FANCD2, CYCS, KBTBD7, H2AX, FRG1, COA6, SNRNP70, TJAP1, TSLIG3B,
CAPS2, NUBP1, DNAJA1, APTX, SLC39A9, ERH, UBE2L3, LRP11, DDX60L, RPL3, NOC3L, PSMD3, NEFM, XPC, LSM3, ALKBH3, MKRN2, TRIP4, MFF, ERI3, SRSF2, MFSD11, HERPUD1, NME1-NME2, NME1,
NMNAT1, LZIC, HUS1, PTAR1, TARDBP, NME6, NABP1, USPL1, HMGB1, GTF2H2, ACYP2, REXO4, FRA10AC1, SRI, DNAJC25-GNG10, DNAJC25, MTHFD2, SNAPIN, DHX36, SLC44A1, FAM227B, DTWD1, CLN5, BUD13, ATG101,
TNPO1, CZIB, ARL5A, VTI1B, ZNF202, TAF3, DEDD, RALY, DMAP1, NMS, UBE2B, SPTLC1, CDKL3, RPLP1, TRA2B, TMEM41A, PRCC, HELLS, FAM204A, AGK, MRPL19, NUP85, ZC3H6, STAT1, SCFD1,
H4C11, PRRC2A, RABL2B, LTV1, SNX5, MGME1, IQCH, AAGAB, DDX60, VAMP1, TMEM106B, SOX6, PSMG2, CEP76, C11orf58, HHATL, TOB1, TM9SF4, YY1AP1, TRIM67, NDUFV2, MRPL39, DAP3, FAM117A, MRPL48,
NHEJ1, UQCC2, RPL22, ZNF451, POLR2C, UHMK1, PIK3R3, RITA1, DDX54, NBN, MTCH1, MMAA, CWC22, NXPH1, SLC39A13, AKIRIN1, RWDD1, EDC4, SEC62, BCKDHB, RBM45, H2BC21, H2AC21, H2AC20, TBC1D13,
BRF2, ESD, DENR, MICU2, STMN3, CDC27, INO80, GLO1, NRDC, GRM1, PPM1E, XRN2, RBM28, H3-3B, C6orf89, ATP5F1A, ZNF195, SMARCE1, DNAJB1, DBR1, RPS14, IMPDH2, SLC25A26, PSAP, CEP192,
DCP1B, NMI, PLEKHM3, GARS1, SPHK2, RPL18, GOSR2, MYLIP, RBM22, ZNF326, TRIT1, IPO9, PARK7, NGRN, STMN1, CALR, MTX2, HNRNPA3, C14orf119, ADI1, ACIN1, FOCAD, TANGO6, ZNF341, TAF1D,
CCNL1, BKGD, WDR48, SCN11A, SCGN, RPS19, RPL21, DTX2, IPO13, PACRGL, MRPL44, RBM25, PLPBP, SPC24, ANGEL1, MANBAL, GADD45A, PSMA2, MRPS24, MRPL32, RFC5, LRCH3, STAM2, MRPL58, CACNA1B,
RPS7, SUCLG2, ZCWPW2, BRWD1, AZI2, PLS1, TRIM25, HMGCS1, GOLGA3, YWHAQ, TVP23B, ATP5MC3, BLTP3B, GLYCTK, UPF1, RPLP0, WTAP, TBC1D14, MED15, DCPS, RAB11FIP2, BZW2, ANKMY2, ZNF280D, NFYC,
HSD17B4, MYL12B, FOXJ3, SYT14, DNAJC19, DRC8, H4C9, NCOA5, KCTD18, ACADM, VAMP4, RPL11, FSIP1, INO80D, CEP350, YIPF3, POLR1C, ARL14EP, UBA2, SCCPDH, RCOR3, RAB4B, CHMP3, TATDN1, NDUFB9,
DNMT1, DMTF1, ATP5F1B, ZNF609, TDG, SLC9B1, KANSL1, FZD6, HEMK2, CUL5, PIP4P2, H4C1, H3C1, TBC1D19, KDM3B, KANSL3, EPS15, TRMT44, ACOX3, PEX39, ZNF76, PSTK, NFU1, NEK9, CTXN2,
RAD18, PITHD1, LRRFIP2, TSLIG1, RBBP4, QSOX2, LRRC63, CCNG1, EXOSC8, MPHOSPH10, MCEE, KCTD9, CDCA2, UBE2D3, SCOC, SRP19, SETX, PBRM1, GNL3, SLC30A5, GTF2IRD2B, FAABTP, TIGD1, EIF4E2, SLC25A4,
SLC20A1, SUCO, DPP8, ZNG1E, ZNG1C, UBE2V2, MRPS15, LHX3, CLTCL1, GFM1, NDUFAF6, MRPS35, RTN4IP1, QRSL1, MOCS2, USP15, NOCT, MIA3, DCAF8, STX16, RPS16, ST3GAL3, KAT7, COQ9, CIAPIN1,
AUH, CSNK2A1, ZNF32, EIF5, C7orf25, TAF9, RAD17, AK6, TMED10, EEF1AKMT4-ECE2, EEF1AKMT4, ALG3, DPH6, GRPEL2, ZFP1, SELENOH, SPATA17, NOTCH2NLA, LRP6, GPATCH2, TATDN3, NSL1, ZNF18, SLC35A3, CMTR2,
BLOC1S2, ING3, SMDT1, PNP, NET1, TM2D1, ERLIN1, IPO7, ERN1, NOL8, CENPP, EDC3, PPP3CB, PDCD7, HMGCL, DHX8, TRAF6, RAG1, DOHH, ZNF384, SF3A3, KPNA2, ITGB1BP1, CPSF3, ARMC1,
AGA, PCIF1, KDM4A, GOSR1, PCCB, AFF1, MATR3, RBMXL1, KYAT3, SLC36A1, KIF16B, UNC79, SLC24A1, NDST2, INTS14, ADAM22, NPDC1, COIL, CENPC, AAR2, FOS, SNX11, RPS20, GOPC, GHITM,
CNIH1, TMSB4X, SRPRB, EIF3D, NOPCHAP1, BLOC1S1, ZSCAN26, OGDH, FBXW2, CRBN, RAB30, KHDC4, CENPE, ZC3H11A, RPL12, LRSAM1, MAPKAPK5, ZBED8, STAMBP, ECSIT, KCNH1, ATXN7L2, ADPGK, HLA-A, RNASEH1,
P4HA1, EEF2, CKMT1A, PSIP1, FDXACB1, CFAP68, VPS29, RAD9B, KATNBL1, CCDC91, LMAN1, UBE3B, ORC2, MISO1, ZNF397, TRAPPC9, VEZF1, TRPC4AP, PEX7, COPS3, PRMT5, CISD2, CASC3, TIMELESS, SMIM15,
RLF, MICOS10-NBL1, MICOS10, MBNL1, GPAM, DARS1, COA8, BAG5, UBXN2B, ENOSF1, COQ2, ZNF543, ZNF71, RAD54L2, PSMD8, TRNAU1AP, DESI2, TFRC, C5orf24, ZMYND12, TJP3, SCAI, PPCS, PDHX, MTRNR2L8,
FRAT1, DDX59, CCDC30, APIP, PHACTR4, CARMIL3, TMSB10, SELENOW, PCNP, MVK, CCDC97, MBD4, IFT122, GLUL, FBXO21, ITPRIP, RBBP6, NUDCD2, HMMR, ATXN7L3B, TRMO, RAD23B, HNRNPH1, HEATR6, BBS1,
TERF2, PAQR4, NAE1, DAGLA, UBE2V1, ZNF335, NEDD1, EID2, DR1, CHURC1-FNTB, CHURC1, CAAP1, RPSA, IBA57, ZDHHC17, USP21, PHOSPHO2, CFAP210, BNIP2, MTR, SYT7, PSMD7, HEXD, ATG5, YWHAG,
TOMM22, RARS1, C8orf76, SMARCD2, SENP1, RBM12, PFKM, CPNE1, TAF1B, PIKFYVE, NOM1, CHCHD6, FKBP3, PUM2, NDUFS3, MRPS16, KBTBD4, H2AZ2, SUB1, PTCD3, POLR1A, WDR43, ZSCAN30, FRS2, YBX1,
SC5D, NUB1, MKRN3, CLPB, USP16, RDH14, AARS2, TNKS, PDXDC1, CHD1L, WWOX, TTLL4, TCAIM, RIMOC1, ZNF564, UBL7, UFL1, TMEM33, NDUFB1, CPSF2, NSMCE3, MTMR2, RPS15A, NGLY1, SLC38A2,
ZBTB34, NT5DC1, ZNF337, TMEM242, PSMC5, FTSJ3, ERO1B, DYNC2I1, DPH5, ZNF627, LYRM4, FARS2, TMEM260, TATDN2, NR6A1, MRE11, GSTO2, ANKRD49, VPS54, PIGC, TTC17, TEX10, PPP1R8, PDCD6IP, ATP5MG,
LRRCC1, EPC1, EIF2B3, CROT, RABGAP1, NDUFB5, MRPL47, MRPL33, MAP3K7, ZNF624, SGO2, STRIP1, SMAD5, HSPA5, EIF2S2, CHAMP1, TCERG1, NEIL3, TRIM28, TMED7-TICAM2, TMED7, SNX1, SETMAR, RXYLT1, POLR3E,
PFDN4, RAD50, VCP, SYNRG, SPDL1, GALNT10, SLC25A3, RFXANK, HACE1, CCT2, BORCS8, MAT2B, EXOC2, TRIP13, RFC1, BRD9, ZBTB26, TUBA1B, PRKDC, NDUFS7, MCM4, COX5A, ZDHHC13, TBCA, MTMR9,
HPS5, GTF2H1, ZSCAN25, SUPV3L1, SLC35H1, PTEN, PLEKHA8, MSRB2, KLLN, GDI2, OCIAD1, JAGN1, VWA8, STK35, SLC25A32, DCAF13, VSX1, USP31, SEM1, MMS22L, DNAJB12, TMEM198, NUP188, DOLK, CHPF
